transmembrane receptor protein tyrosine kinase adaptor activity
Homo sapiens, Gene Ontology annotations

The binding activity of a molecule that brings together a transmembrane receptor protein tyrosine kinase and one or more other molecules, permitting them to function in a coordinated way.

Identifier: GO:0005068
Synonyms: transmembrane receptor protein tyrosine kinase adaptor protein activity
Parent terms: is a signaling receptor complex adaptor activity; is a receptor tyrosine kinase binding
Aspect: molecular function
Evidence codes: IBA biological aspect of ancestor; IDA direct assay; IEA electronic annotation; IPI physical interaction; ISS sequence or structural similarity; TAS traceable author statement

Genes annotated directly (13):
- BLNK (B cell linker): enables, TAS PMID:9697839
- DOK2 (docking protein 2): enables, IBA; IEA
- FRS2 (fibroblast growth factor receptor substrate 2): enables, TAS PMID:9660748; IBA; IEA
- GAB2 (GRB2 associated binding protein 2): enables, IDA PMID:19172738; IBA
- GRB2 (growth factor receptor bound protein 2): enables, IEA
- IRS1 (insulin receptor substrate 1): enables, TAS PMID:1648180; ISS; IBA
- IRS2 (insulin receptor substrate 2): enables, IBA; IEA
- PIK3R1 (phosphoinositide-3-kinase regulatory subunit 1): enables, ISS
- SH2B2 (SH2B adaptor protein 2): enables, IBA; IEA
- SHC1 (SHC adaptor protein 1): enables, TAS PMID:14676841; TAS PMID:1623525; IEA
- STAP1 (signal transducing adaptor family member 1): enables, ISS; IEA
- TRADD (TNFRSF1A associated via death domain): enables, IPI with RIPK1 PMID:8612133; IBA
- TRAT1 (T cell receptor associated transmembrane adaptor 1): enables, TAS PMID:9687533

Genes annotated directly: enables, IBA (5):
FRS3 GAB4 IRS4 SH2B1 SH2B3
